GO term: arginine N-methyltransferase activity
Species: Homo sapiens
Database: Gene Ontology annotations
Description: Enables the transfer of a methyl group from S-adenosyl-L-methionine to an amino group of an arginine residue.
Identifier: GO:0016273
Parent terms: is a N-methyltransferase activity; is a S-adenosylmethionine-dependent methyltransferase activity
Child terms with annotated genes: protein-arginine N-methyltransferase activity (12)
Aspect: molecular function
Evidence codes: IDA direct assay

Genes annotated directly (1):
- PRMT1 (protein arginine methyltransferase 1): enables, IDA PMID:18657504; IDA PMID:22095282

Further genes annotated to more specific terms (11):
CARM1, FBXO11, METTL23, NDUFAF7, PRMT2, PRMT3, PRMT5, PRMT6, PRMT7, PRMT8, PRMT9
